# mitochondrial gene expression

Organism: Aspergillus nidulans FGSC A4
Source: Gene Ontology annotations
Aspect: biological process
Evidence codes: IEA electronic annotation

The process of transcribing and translating the mitochondrial genome (mtDNA) to produce at least a subset of oxidative phosphorylation (OXPHOS) proteins, 2 rRNAs, and mitochondrial tRNAs, which are critical for ATP production. Protein maturation is included when required to form an active form of a product from an inactive precursor form.

Genes annotated directly (1):
- atp25: involved in, IEA

Further genes annotated to more specific terms (52):
ANIA_10784, ANIA_10535, ANIA_06039, mef2, ANIA_06891, ANIA_05978, AN9400, ANIA_00951, ANIA_10205, trm5, ANIA_06376, ANIA_01393, ANIA_03649, ANIA_03595, ANIA_02971, mef1, ANIA_01084, ANIA_10353, ANIA_02508, nempA, ANIA_01710, ANIA_01083, ANIA_00894, ANIA_01954, ANIA_10091,
ANIA_00123, ANIA_03073, ANIA_03458, ANIA_06577, ANIA_04611, ANIA_05623, ANIA_06526, ANIA_01348, ANIA_10393, ANIA_04954, ANIA_06368, ANIA_07450, ANIA_08780, ala1, ANIA_04723, ANIA_00046, mrpl4, ANIA_08794, acoB, ANIA_07609, ANIA_06302, ANIA_07699, ANIA_06904, ANIA_08653, ANIA_03462,
ANIA_00936, ANIA_11125

Identifier: GO:0140053
Parent terms: is a gene expression
Child terms with annotated genes: mitochondrial RNA processing (10); mitochondrial transcription (1); mitochondrial translation (41)
